Organism: Caenorhabditis elegans
Source: WormEnrichr library Anatomic Associations WormBase 2018
Set type: genes associated with an anatomical structure

Genes (29):
ast-1, deg-1, deg-3, efn-2, F59E11.7, flp-22, flp-7, glr-1, glr-2, ins-17, inx-18, lin-11, lite-1, mom-5, nhr-67, nmr-1, npr-17, ntr-2, pdf-2, pha-4, plr-1, rig-6, unc-17, unc-47, unc-6,
unc-7, unc-71, vab-15, vem-1

Gene set: AVG(WBbt:0003850)
